Organism: Canis lupus familiaris
Source: Gene Ontology annotations
Aspect: biological process
Evidence codes: IEA electronic annotation

Genes annotated directly (1):
- SEMA4C (semaphorin 4C): involved in, IEA

Further genes annotated to more specific terms (4):
CEND1, TTBK2, CTNNA2, ARL13B

GO term: cell migration in hindbrain
The orderly movement of a cell that will reside in the hindbrain.
Identifier: GO:0021535
Parent terms: is a cell migration; part of hindbrain development
Child terms with annotated genes: hindbrain radial glia guided cell migration (3); hindbrain tangential cell migration (1)
